Cell type: Skeletal muscle precursor cell, Cartilage
Species: Mus musculus
Database: CellMarker 2.0
Papers: NGF-TrkA signaling dictates neural ingrowth and aberrant osteochondral differentiation after soft tissue trauma. Nature communications 2021 (PMID 34400627)
Tissue: Cartilage
Condition: normal

Marker genes (1):
- Myf5 (myogenic factor 5): experiment (PMID 34400627)
